# GO0045347 negative regulation of mhc class ii biosynthetic process

Organism: Homo sapiens
Source: miEAA, miRWalk GO mature

microRNAs (11):
hsa-miR-1-3p, hsa-miR-106a-5p, hsa-miR-145-5p, hsa-miR-149-5p, hsa-miR-155-5p, hsa-miR-296-3p, hsa-miR-335-5p, hsa-miR-34a-5p, hsa-miR-424-5p, hsa-miR-569, hsa-miR-9-5p
